iron ion binding
Aspergillus nidulans FGSC A4, Gene Ontology annotations

Binding to an iron (Fe) ion.

Identifier: GO:0005506
Synonyms: iron binding
Parent terms: is a transition metal ion binding
Child terms with annotated genes: ferrous iron binding (11); ferric iron binding (10)
Aspect: molecular function
Evidence codes: IBA biological aspect of ancestor; IEA electronic annotation

Genes annotated directly (1):
- thiA (thiamine thiazole synthase thiF): enables, IBA; IEA

Genes annotated directly: enables, IEA (176):
adi1, alkB, alnD, ANIA_00051, ANIA_00077, ANIA_00338, ANIA_00447, ANIA_00459, ANIA_00526, ANIA_00606, ANIA_00764, ANIA_00881, ANIA_00949, ANIA_01087, ANIA_01301, ANIA_01397, ANIA_01598, ANIA_01601, ANIA_01676, ANIA_01703, ANIA_01737, ANIA_01748, ANIA_01794, ANIA_01884, ANIA_01901,
ANIA_02040, ANIA_02347, ANIA_02390, ANIA_02527, ANIA_02573, ANIA_02596, ANIA_02607, ANIA_02610, ANIA_02668, ANIA_02706, ANIA_02727, ANIA_02830, ANIA_02851, ANIA_03225, ANIA_03253, ANIA_03256, ANIA_03272, ANIA_03275, ANIA_03281, ANIA_03349, ANIA_03497, ANIA_03609, ANIA_03638, ANIA_03672, ANIA_03917,
ANIA_03951, ANIA_04070, ANIA_04081, ANIA_04117, ANIA_04203, ANIA_04532, ANIA_04643, ANIA_04655, ANIA_04986, ANIA_05028, ANIA_05134, ANIA_05328, ANIA_05335, ANIA_05360, ANIA_05398, ANIA_05433, ANIA_05478, ANIA_05542, ANIA_05553, ANIA_05665, ANIA_05837, ANIA_05985, ANIA_06057, ANIA_06101, ANIA_06320,
ANIA_06321, ANIA_06407, ANIA_06414, ANIA_06424, ANIA_06434, ANIA_06485, ANIA_06506, ANIA_06787, ANIA_06835, ANIA_06973, ANIA_07066, ANIA_07131, ANIA_07161, ANIA_07359, ANIA_07399, ANIA_07522, ANIA_07554, ANIA_07772, ANIA_07773, ANIA_07782, ANIA_07881, ANIA_07893, ANIA_07932, ANIA_07946, ANIA_07953,
ANIA_07969, ANIA_08004, ANIA_08078, ANIA_08139, ANIA_08141, ANIA_08184, ANIA_08250, ANIA_08283, ANIA_08309, ANIA_08338, ANIA_08358, ANIA_08437, ANIA_08438, ANIA_08510, ANIA_08530, ANIA_08566, ANIA_08615, ANIA_08656, ANIA_08905, ANIA_08907, ANIA_08919, ANIA_08952, ANIA_08998, ANIA_09007, ANIA_09030,
ANIA_09210, ANIA_09214, ANIA_09268, ANIA_09275, ANIA_09296, ANIA_09313, ANIA_09363, ANIA_09384, ANIA_10026, ANIA_10028, ANIA_10101, ANIA_10259, ANIA_10323, ANIA_10389, ANIA_10435, ANIA_10479, ANIA_10527, ANIA_10613, ANIA_10617, ANIA_10647, ANIA_10704, ANIA_10776, ANIA_10811, ANIA_10842, ANIA_10887,
ANIA_10950, ANIA_11142, ANIA_11192, ANIA_11220, apdB, apdE, asqL, ausG, ausI, ausR, BNA1, cicH, erg5, fmaG, hxA, hxnS, ipnA, isa1, ivoC, nbp35, ppoA, stcB, stcF, stcL, stcS,
sur2

Genes annotated directly: enables, IBA (5):
ANIA_01256, ANIA_04135, ANIA_05953, ANIA_06731, dph4

Further genes annotated to more specific terms (4):
ANIA_01986, ANIA_06746, ANIA_08764, dph3
